Organism: Mus musculus
Source: Gene Ontology annotations
Aspect: molecular function
Evidence codes: IEA electronic annotation; ISO sequence orthology; ISS sequence or structural similarity

Genes annotated directly (2):
- Inpp4b (inositol polyphosphate-4-phosphatase, type II): enables, ISS; ISO; IEA
- Inpp4a (inositol polyphosphate-4-phosphatase, type I): enables, ISS; ISO; IEA

GO term: inositol-1,3,4-trisphosphate 4-phosphatase activity
Catalysis of the reaction: D-myo-inositol 1,3,4-trisphosphate + H2O = myo-inositol 1,3-bisphosphate + phosphate.
Identifier: GO:0017161
Parent terms: is a inositol trisphosphate phosphatase activity
